phosphoglycerate kinase activity
Dictyostelium discoideum, Gene Ontology annotations

Catalysis of the reaction: 3-phospho-D-glycerate + ATP = 3-phospho-D-glyceroyl phosphate + ADP + H+.

Identifier: GO:0004618
Parent terms: is a kinase activity; is a phosphotransferase activity, carboxyl group as acceptor
Aspect: molecular function
Evidence codes: IBA biological aspect of ancestor; IEA electronic annotation; ISS sequence or structural similarity

Genes annotated directly (1):
- pgkA (calmodulin-binding protein): enables, IEA; ISS; IBA; ISS PMID:15363631
